GO term: positive regulation of T cell chemotaxis
Species: Sus scrofa
Database: Gene Ontology annotations
Description: Any process that increases the rate, frequency or extent of T cell chemotaxis. T cell chemotaxis is the directed movement of a T cell in response to an external stimulus.
Identifier: GO:0010820
Parent terms: is a regulation of T cell chemotaxis; is a positive regulation of lymphocyte chemotaxis; is a positive regulation of T cell migration
Regulates: positively regulates T cell chemotaxis
Aspect: biological process
Evidence codes: IBA biological aspect of ancestor; IEA electronic annotation

Genes annotated directly (1):
- OXSR1 (oxidative stress responsive kinase 1): involved in, IBA

Genes annotated directly: involved in, IEA (6):
ADAM10, ADAM17, CCR2, WNK1, WNT5A, XCL1
